GO term: nicotinate nucleotide salvage
Species: Schizosaccharomyces pombe
Database: Gene Ontology annotations
Description: The generation of nicotinate nucleotide without de novo synthesis.
Identifier: GO:0019358
Synonyms: nicotinate nucleotide biosynthesis, salvage pathway; nicotinate nucleotide biosynthetic process, salvage pathway
Parent terms: is a nicotinate nucleotide biosynthetic process; is a pyridine nucleotide salvage
Aspect: biological process
Evidence codes: ISO sequence orthology

Genes annotated directly: involved in, ISO (4):
urh2, pnc1, urh1, npt1
